tetrahydrobiopterin biosynthetic process
Danio rerio, Gene Ontology annotations

The chemical reactions and pathways resulting in the formation of tetrahydrobiopterin, the reduced form of biopterin (2-amino-4-hydroxy-6-(1,2-dihydroxypropyl)-pteridine). It functions as a hydroxylation coenzyme, e.g. in the conversion of phenylalanine to tyrosine.

Identifier: GO:0006729
Synonyms: 5,6,7,8-tetrahydrobiopterin biosynthetic process; tetrahydrobiopterin anabolism; tetrahydrobiopterin biosynthesis; tetrahydrobiopterin formation; tetrahydrobiopterin synthesis
Parent terms: is a diol biosynthetic process; is a pteridine-containing compound biosynthetic process; is a tetrahydrobiopterin metabolic process
Aspect: biological process
Evidence codes: IBA biological aspect of ancestor; IEA electronic annotation

Genes annotated directly (2):
- gch1 (GTP cyclohydrolase 1): involved in, IBA
- spra (sepiapterin reductase a): involved in, IEA; IBA
